microRNA set: cloacal septation (GO:0060197)
Species: Homo sapiens
Database: miEAA, GO Annotations indirect mature

microRNAs (4):
hsa-miR-190a-3p hsa-miR-5011-5p hsa-miR-5580-3p hsa-miR-6083
